regulation of insulin secretion (GO:0050796)
Drosophila melanogaster, FlyEnrichr library GO Biological Process GeneRIF Predicted zscore

Set type: genes predicted for the term from their co-expression with genes already linked to it

Genes (33):
foxo, ltl, repo, AkhR, Ilp5, Mob2, ninaB, Atg1, svp, tsl, dsb, wnd, Ilp2, Ggamma1, Cip4, dally, Lsd-2, Idgf4, inaE, lap, Ilp3, Mctp, Gba1b, GNBP3, Sdc,
fon, ewg, daw, Kap3, modSP, Lip4, PGRP-LC, CG3632
